photoreceptor cell development
Danio rerio, Gene Ontology annotations

Development of a photoreceptor, a cell that responds to incident electromagnetic radiation, particularly visible light.

Identifier: GO:0042461
Synonyms: photoreceptor morphogenesis
Parent terms: is a neuron development; part of photoreceptor cell differentiation
Child terms with annotated genes: photoreceptor cell morphogenesis (5); photoreceptor cell outer segment organization (28); eye photoreceptor cell development (35)
Aspect: biological process
Evidence codes: IMP mutant phenotype

Genes annotated directly (8):
- atxn3 (ataxin 3): acts upstream of or within, IMP PMID:33176149
- cdhr1a (cadherin related family member 1a): acts upstream of or within, IMP PMID:33330480
- irx4a (iroquois homeobox 4a): acts upstream of or within, IMP PMID:19111617
- kif3b (kinesin family member 3B): involved in, IMP PMID:28855254
- pcare1 (photoreceptor cilium actin regulator 1): acts upstream of or within, IMP PMID:29946172
- rp2 (RP2 activator of ARL3 GTPase): acts upstream of or within, IMP PMID:21738648
- stra6l (STRA6-like): acts upstream of or within, IMP PMID:32365517
- tbx2b (T-box transcription factor 2b): acts upstream of or within, IMP PMID:24465536

Further genes annotated to more specific terms (56):
- ift122 (intraflagellar transport 122 homolog (Chlamydomonas))
- ahi1 (Abelson helper integration site 1)
- cacna2d4b (calcium voltage-gated channel auxiliary subunit alpha2delta 4b)
- dzank1 (double zinc ribbon and ankyrin repeat domains 1)
- rpgrip1 (RPGR interacting protein 1)
- med29 (mediator complex subunit 29)
- shha (sonic hedgehog signaling molecule a)
- sigmar1 (sigma receptor chaperone 1)
- poc5 (POC5 centriolar protein homolog (Chlamydomonas))
- gucy2f (guanylate cyclase 2F, retinal)
- llgl2 (LLGL scribble cell polarity complex component 2)
- bbs5 (Bardet-Biedl syndrome 5)
- vangl2 (VANGL planar cell polarity protein 2)
- ttll11 (tubulin tyrosine ligase-like family, member 11)
- ift54 (intraflagellar transport 54)
- ift57 (intraflagellar transport 57 homolog (Chlamydomonas))
- kif7 (kinesin family member 7)
- cfap418 (cilia and flagella associated protein 418)
- atp11a (ATPase phospholipid transporting 11A)
- cacna2d4a (calcium voltage-gated channel auxiliary subunit alpha2delta 4a)
- crx (cone-rod homeobox)
- tulp1b (TUB like protein 1b)
- pard3ab (par-3 family cell polarity regulator alpha, b)
- ift88 (intraflagellar transport 88 homolog)
- rpgrb (retinitis pigmentosa GTPase regulator b)
- tulp1a (TUB like protein 1a)
- irx1a (iroquois homeobox 1a)
- lca5 (lebercilin LCA5)
- tmem216 (transmembrane protein 216)
- prkci (protein kinase C, iota)
- popdc1 (popeye domain cAMP effector 1)
- synj1 (synaptojanin 1)
- ift56 (intraflagellar transport 56)
- chd7 (chromodomain helicase DNA binding protein 7)
- adgrv1 (adhesion G protein-coupled receptor V1)
- ush1c (Usher syndrome 1C)
- med27 (mediator complex subunit 27)
- neurod1 (neuronal differentiation 1)
- rp1l1b (rp1 like 1b)
- pitpnb (phosphatidylinositol transfer protein, beta)
- cep290 (centrosomal protein 290)
- ift74 (intraflagellar transport 74)
- arl13b (ARF like GTPase 13B)
- eys (EGF-like photoreceptor maintenance factor)
- mafba (MAF bZIP transcription factor Ba)
- rp1l1a (rp1 like 1a)
- ush2a (Usher syndrome 2A (autosomal recessive, mild))
- kif3a (kinesin family member 3A)
- kif17 (kinesin family member 17)
- si:ch211-185a18.2 (si:ch211-185a18.2)
- med24 (mediator complex subunit 24)
- toporsa (topoisomerase I binding, arginine/serine-rich a)
- gdf6a (growth differentiation factor 6a)
- bbs4 (Bardet-Biedl syndrome 4)
- ninl (ninein-like)
- dnmt3bb.2 (DNA methyltransferase 3 beta, tandem duplicate b.2)
